Transcription factor: MEF2A (myocyte enhancer factor 2A)
Species: Homo sapiens
Database: ChEA3 tissue library, osteoblast
Content: genes co-expressed with the factor in samples of this tissue

Co-expressed genes (300):
CDC16, ITFG1, CPEB2, ZFC3H1, ZDHHC21, TTC13, ZNF449, TMEM267, ATP6AP2, MAP4K5, RNF11, SLC35B3, PPIEL, LYSMD4, GLT8D1, CAPRIN2, TMEM131, CCDC39, GPR107, ZNF418, ITGAV, CALD1, FEM1B, DMTF1, PTPRM,
ATP11B, ADAM9, PKD2, RNF6, SSH1, NRBP2, RTN4, ITGA11, SPIN3, GLS, FKTN, RALGAPB, WDR26, ERLEC1, ATRN, TMEM254, CCNT2, SLC37A3, RAPH1, ACAD11, LMO7, ZMYM6, RNF170, PJVK, ZNF577,
NEMF, CRIPAK, NFAT5, CRYGS, CLCC1, RABGEF1, PREPL, KIAA1671, ZDHHC17, PIGZ, FCHSD2, GARIN1A, CTBS, ENTPD4, RNF146, ZNF12, AC063976.7, MYSM1, FHIP2A, ZNF224, FAM3C, FAM91A1, ADCY6, COPZ2, ZNF10,
ATP8B1, AC068279.3, RP11-295P9.13, RP11-927P21.5, ADAMTS7, AC005517.3, NDFIP2, PTPN21, ZNF287, ZNF700, UBA5, PDCD6IP, RP11-15G8.1, TBC1D3P5, CLIC4, FAM219B, HCG9P5, MYO6, STK38, TBC1D19, TOR1B, FNBP4, CALML6, TM9SF2, OCLM,
GFPT1, ZFAND5, ZNF18, RIMS1, ZNF655, ERCC6, RIOK3, LMF1, ZFHX2, VPS13A, ZC3H7A, KIAA0753, SOS1, KMT5B, SRSF11, KLC1, RAB3GAP1, KIAA0232, CMAHP, RP11-49C9.2, C2orf66, FZD6, SEL1L, INHA, ZNF84,
UBXN4, ZNF134, IFNAR1, ASAP2, PAFAH1B1, ZNF189, CAMTA2, KLHL27, FBN1, TRPC1, ADAM10, CYP2E1, SRP68P3, HEG1, RNF19A, NOMO1, SPIRE1, HGSNAT, RP11-419C5.2, SUN1, AGL, GON4L, CCN2, SGMS2, SGPP1,
OGA, TBC1D3B, LPGAT1, CTD-2623N2.3, ZFP28, TMEM87A, EHBP1L1, SIDT2, FSCN2, KCTD16, CEACAM19, NPHP3, ANKDD1B, RNF103, DOCK5, ASPDH, EXOG, ZNF404, LRP5, RP11-114F3.5, PLGLB1, MEGF6, POGLUT1, MARCHF6, GRAMD2B,
REEP5, EOGT, VPS36, ARL6IP5, RNPC3, DIPK1A, YTHDF3, CCDC80, ITGB5, VKORC1L1, SIPA1L1, SYPL1, IDS, DAG1, MDGA1, RNF139, FAM13B, SLC9A6, RP11-397J20.1, GPBP1L1, PFN1P6, GLUD1P3, ATF6, NAALADL2, ENDOD1,
TM9SF3, RP11-434D2.10, OGT, FBXL17, FBXO11, SH3YL1, YTHDC2, LIMS2, CALU, CSGALNACT2, ZNF671, IZUMO4, PPIP5K1, GNAQ, LRRC2, ADPRH, HERPUD1, ZNF846, GPX8, LMO7DN, RIC1, AF011889.5, SLC9A5, UHRF2, AMMECR1L,
BMPR2, PLEKHG4, ARPC4-TTLL3, DCAF8, MT-CYB, RP1-290F12.3, TMEM167B, RGL4, C8G, MAN2A2, PARVA, KIF3A, RP11-295K3.1, CACNB1, SCYL2, EDEM3, SLC7A6, GOLGA1, CCDC146, CLIP1, IQSEC1, CTTNBP2NL, ATP6V0A1, ZNF154, ZNF251,
SLC7A5, PIGN, VPS26B, NT5C2, SEC24B, EIF4G3, RWDD3, PLAGL1, ZNF44, DLGAP4, ALDH1L2, LPCAT2, ATP10D, ROCK1, ENTPD5, PDE9A, IL1RAP, AKAP11, SS18, USP48, NCOA7, ZNF605, RP4-635E18.9, ARMCX4, SAXO4,
GOLGA8B, LHX4, GARS1, CTD-2331H12.5, SERINC1, RHBDD1, DCAF17, DAAM1, MINDY3, COG5, EVI5, ZNF841, TMEM168, EXD2, NCOA3, CHST15, FNBP1, CAVIN4, GMCL1, ROR1, CLTCL1, DNAJC10, TAF1, RIMKLB, DNAJB14
